# desensitized

Organism: Homo sapiens
Source: Harmonizome dataset GeneRIF Biological Term Annotations
Set type: biological term
Association: gene-biological term associations from literature-supported statements describing functions of genes
Measurement: association by literature curation

Genes (14):
TRPV1, GRM1, NPR1, GRK2, P2RY2, F2RL3, ARRB2, PTH1R, AGTR1, NPR2, PTAFR, MAPK1, ASIC1, MAPK3
